SIN3A_HepG2_hg19_2 (part 2 of 4)
Homo sapiens, Harmonizome dataset ENCODE Transcription Factor Binding Site Profiles

Set type: transcription factor binding site profile
Association: gene-transcription factor binding site profile associations by binding of transcription factor near transcription start site of gene in cell line
Measurement: transcription factor DNA-binding by ChIP-seq

Genes, continued:
ERRFI1, ERV3-1, ERVK13-1, ESCO1, ESCO2, ESD, ESF1, ESPL1, ESRP2, ESRRA, ESS2, ESYT1, ESYT2, ETAA1, ETF1, ETFA, ETFB, ETFDH, ETFRF1, ETHE1, ETNK1, ETNK2, ETS2, ETV2, ETV3,
ETV4, ETV5, ETV6, EVA1B, EWSR1, EXD1, EXD2, EXD3, EXO1, EXO5, EXOC1, EXOC2, EXOC3, EXOC3-AS1, EXOC3L4, EXOC4, EXOC5, EXOC6B, EXOC7, EXOC8, EXOG, EXOSC1, EXOSC10, EXOSC2, EXOSC3,
EXOSC4, EXOSC5, EXOSC6, EXOSC7, EXOSC8, EXOSC9, EXT1, EXTL2, EYA3, EZH1, EZH2, EZR, F10, F11R, F2, F2RL1, F5, F7, F8A1, F8A2, F8A3, FAABTP, FAAH, FAAP100, FAAP24,
FABP1, FABP5, FABP5P3, FADD, FADS1, FADS3, FAF1, FAF2, FAH, FAHD1, FAHD2A, FAHD2B, FAIM, FAM110A, FAM111B, FAM114A1, FAM114A2, FAM117A, FAM117B, FAM120A, FAM120AOS, FAM120B, FAM131A, FAM133B, FAM135A,
FAM138A, FAM138B, FAM138C, FAM138D, FAM138E, FAM138F, FAM13B, FAM149B1, FAM151B, FAM153CP, FAM156A, FAM157A, FAM161A, FAM161B, FAM162A, FAM168A, FAM168B, FAM169A, FAM171A2, FAM174A, FAM174C, FAM177A1, FAM182B, FAM185A, FAM193B,
FAM197Y2, FAM201A, FAM204A, FAM20A, FAM20B, FAM20C, FAM216A, FAM219A, FAM219B, FAM220A, FAM222A, FAM222B, FAM227B, FAM229B, FAM234A, FAM241A, FAM24A, FAM24B, FAM24B-CUZD1, FAM27B, FAM27C, FAM32A, FAM3A, FAM3C, FAM43A,
FAM43B, FAM47E, FAM47E-STBD1, FAM53B, FAM53C, FAM66A, FAM66B, FAM66C, FAM66D, FAM66E, FAM76A, FAM76B, FAM81A, FAM86B1, FAM86B2, FAM86C1P, FAM86C2P, FAM86DP, FAM86EP, FAM86FP, FAM86HP, FAM8A1, FAM90A1, FAM91A1, FAN1,
FANCA, FANCB, FANCD2, FANCE, FANCF, FANCG, FANCI, FANCL, FANCM, FANK1, FARP1, FARP2, FARS2, FARSA, FARSB, FAS, FAS-AS1, FASN, FASTK, FASTKD1, FASTKD2, FASTKD3, FASTKD4, FASTKD5, FAT1,
FAU, FBF1, FBH1, FBL, FBLN1, FBLN7, FBXL12, FBXL13, FBXL14, FBXL15, FBXL17, FBXL18, FBXL2, FBXL20, FBXL3, FBXL4, FBXL5, FBXL6, FBXL8, FBXL9P, FBXO11, FBXO15, FBXO17, FBXO2, FBXO21,
FBXO22, FBXO24, FBXO25, FBXO28, FBXO3, FBXO30, FBXO31, FBXO32, FBXO33, FBXO36, FBXO38, FBXO4, FBXO43, FBXO44, FBXO45, FBXO46, FBXO48, FBXO5, FBXO6, FBXO7, FBXO8, FBXO9, FBXW11, FBXW2, FBXW5,
FBXW7, FBXW8, FBXW9, FCF1, FCGRT, FCHO2, FCHSD2, FCSK, FDFT1, FDPS, FDX1, FDX2, FDXACB1, FDXR, FEM1A, FEM1B, FEM1C, FEN1, FER, FERMT1, FERMT2, FERRY3, FEZ2, FGD1, FGD6,
FGF22, FGF7P3, FGF7P6, FGFBP3, FGFR1, FGFR1OP2, FGFR3, FGFR4, FGFRL1, FGG, FGGY, FH, FHIP1A, FHIP1B, FHIP2B, FHIT, FHL3, FHOD1, FIBP, FICD, FIG4, FIGN, FIGNL1, FIP1L1, FIRRM,
FIS1, FITM2, FIZ1, FKBP10, FKBP14, FKBP15, FKBP1A, FKBP1A-SDCBP2, FKBP1B, FKBP2, FKBP3, FKBP4, FKBP5, FKBP7, FKBP9, FKBPL, FLAD1, FLCN, FLII, FLJ13224, FLJ21408, FLJ30679, FLJ33534, FLJ36777, FLJ37035,
FLJ42351, FLJ42627, FLJ43681, FLJ44511, FLNB, FLOT2, FLT3LG, FLVCR1, FLVCR1-DT, FLYWCH1, FLYWCH2, FMC1, FMNL2, FMO5, FMR1, FN1, FN3K, FN3KRP, FNBP1, FNBP1L, FNBP4, FNDC3A, FNDC3B, FNDC4, FNDC8,
FNIP1, FNIP2, FNTA, FNTB, FOS, FOSB, FOSL1, FOSL2, FOXA1, FOXA2, FOXA3, FOXH1, FOXJ1, FOXJ2, FOXJ3, FOXK1, FOXK2, FOXM1, FOXN2, FOXN3, FOXO1, FOXO3, FOXP1, FOXP4, FOXQ1,
FOXRED1, FOXRED2, FPGS, FPGT, FPGT-TNNI3K, FRA10AC1, FRAS1, FRAT1, FRAT2, FRG1, FRG1BP, FRK, FRMD6-AS1, FRMD8, FRS2, FRS3, FRY, FRYL, FSAF1, FSCN1, FSD1L, FSIP1, FST, FTCD, FTCDNL1,
FTH1, FTH1P3, FTL, FTO, FTSJ1, FTSJ3, FUBP1, FUBP3, FUCA1, FUCA2, FUNDC2, FUOM, FUS, FUT2BP, FUT8, FXN, FXR1, FYCO1, FYN, FYRD1, FYTTD1, FZD4, FZD5, FZD9, FZR1,
G2E3, G3BP1, G3BP2, G6PC1, G6PC3, G6PD, GAA, GAB1, GAB2, GABARAP, GABARAPL1, GABARAPL2, GABPA, GABPB1, GABPB1-IT1, GABRE, GADD45A, GADD45B, GADD45GIP1, GAK, GALE, GALK1, GALK2, GALM, GALNS,
GALNT2, GALNT4, GALT, GAMT, GAN, GANAB, GANC, GAPDH, GAPVD1, GAR1, GAREM1, GARRE1, GARS1, GART, GAS2L1, GAS2L3, GAS5, GATA4, GATAD1, GATAD2A, GATAD2B, GATB, GATC, GATD1, GATD3,
GBA1LP, GBA2, GBE1, GBF1, GCA, GCAT, GCC1, GCC2, GCDH, GCFC2, GCH1, GCHFR, GCKR, GCLC, GCLM, GCN1, GCSH, GDAP1, GDAP1L1, GDAP2, GDE1, GDF1, GDF15, GDF7, GDF9,
GDI2, GDPD1, GDPD5, GDPGP1, GEMIN2, GEMIN4, GEMIN5, GEMIN6, GEMIN7, GEMIN8, GEMIN8P4, GEN1, GET1, GET3, GET4, GFER, GFI1, GFM1, GFM2, GFOD1, GFOD2, GFOD3P, GFPT1, GFUS, GGA1,
GGA2, GGA3, GGCT, GGCX, GGH, GGNBP2, GGPS1, GGT5, GGT7, GGTLC1, GGTLC2, GHDC, GHITM, GID4, GID8, GIGYF2, GIN1, GINM1, GINS1, GINS2, GINS3, GINS4, GIPC1, GIPC2, GIPR,
GIT1, GIT2, GJA10, GJB1, GK, GK5, GKAP1, GLA, GLB1, GLB1L, GLCE, GLDC, GLE1, GLG1, GLI1, GLI4, GLMN, GLMP, GLO1, GLOD4, GLRA1, GLRX2, GLRX3, GLRX5, GLS,
GLT8D1, GLTP, GLTPD2, GLUD1, GLUL, GLYCTK, GLYR1, GM2A, GMCL1, GMDS, GMEB2, GMFB, GMNN, GMPPA, GMPPB, GMPR2, GMPS, GNA11, GNA12, GNA13, GNAI2, GNAI3, GNAQ, GNAZ, GNB1,
GNB1L, GNB2, GNG3, GNG4, GNG5, GNL2, GNL3, GNL3L, GNMT, GNPAT, GNPDA1, GNPNAT1, GNPTAB, GNPTG, GNRHR2, GNS, GOLGA1, GOLGA2, GOLGA3, GOLGA4, GOLGA5, GOLGA6A, GOLGA6B, GOLGA6C, GOLGA6D,
GOLGA6L10, GOLGA6L5P, GOLGA6L9, GOLGA7, GOLGA7B, GOLGA8B, GOLGA8IP, GOLGB1, GOLIM4, GOLM2, GOLPH3, GOLPH3L, GOLT1A, GOLT1B, GON4L, GON7, GOPC, GORAB, GORASP1, GORASP2, GOSR2, GOT1, GOT2, GPAA1, GPALPP1,
GPAT4, GPATCH1, GPATCH11, GPATCH2, GPATCH2L, GPATCH3, GPATCH4, GPATCH8, GPBP1, GPBP1L1, GPC6, GPCPD1, GPD1, GPD1L, GPER1, GPHA2, GPHN, GPHRA, GPHRB, GPI, GPN1, GPN2, GPN3, GPR107, GPR108,
GPR135, GPR137, GPR137C, GPR157, GPR3, GPR35, GPRC5C, GPRIN1, GPS1, GPS2, GPSM2, GPT, GPT2, GPX1, GPX3, GPX4, GRAMD1A, GRB2, GRB7, GRHL1, GRHPR, GRIN1, GRINA, GRK4, GRK6,
GRM2, GRN, GRPEL1, GRPEL2, GRSF1, GRTP1, GRWD1, GSDMD, GSE1, GSK3A, GSK3B, GSN, GSPT1, GSR, GSS, GSTA4, GSTCD, GSTK1, GSTM3, GSTM4, GSTT1, GSTT2, GSTT2B, GSTZ1, GSX1,
GTF2A1, GTF2A2, GTF2B, GTF2E1, GTF2E2, GTF2F1, GTF2F2, GTF2H1, GTF2H2, GTF2H2B, GTF2H2C, GTF2H2C_2, GTF2H3, GTF2H5, GTF2I, GTF2IP1, GTF2IRD2, GTF2IRD2B, GTF3A, GTF3C1, GTF3C2, GTF3C3, GTF3C4, GTF3C5, GTF3C6,
GTPBP1, GTPBP10, GTPBP2, GTPBP3, GTPBP4, GTPBP8, GTSE1, GTSE1-DT, GUCD1, GUF1, GUK1, GUSB, GUSBP1, GUSBP11, GUSBP15, GUSBP2, GUSBP3, GUSBP4, GUSBP9, GXYLT1, GYG1, GYS1, H1-0, H1-10, H1-10-AS1,
H1-2, H1-4, H1-5, H2AC11, H2AC12, H2AC13, H2AC14, H2AC15, H2AC16, H2AC17, H2AC18, H2AC19, H2AC20, H2AC21, H2AC25, H2AC4, H2AC6, H2AC7, H2AC8, H2AJ, H2AX, H2AZ1, H2AZ2, H2BC10, H2BC11,
H2BC12, H2BC13, H2BC14, H2BC15, H2BC17, H2BC18, H2BC20P, H2BC21, H2BC26, H2BC3, H2BC4, H2BC5, H2BC6, H2BC7, H2BC8, H2BC9, H2BP1, H3-3A, H3-3B, H3C10, H3C13, H3C14, H3C15, H3C2, H3C3,
H3C4, H3C7, H3C8, H3P6, H4C11, H4C12, H4C14, H4C15, H4C16, H4C2, H4C3, H4C4, H4C5, H4C8, H4C9, H6PD, HAAO, HABP4, HACD1, HACD2, HACD3, HACE1, HACL1, HACL2, HADH,
HADHA, HADHB, HAGH, HAPSTR1, HARBI1, HARS1, HARS2, HASPIN, HAT1, HAUS1, HAUS2, HAUS3, HAUS4, HAUS5, HAUS6, HAUS7, HAUS8, HAX1, HBA2, HBEGF, HBP1, HBQ1, HBS1L, HCCS, HCFC1R1,
HCFC2, HCG11, HCG18, HCG25, HCN2, HCN3, HCRT, HCST, HDAC1, HDAC10, HDAC2, HDAC3, HDAC4, HDAC5, HDDC2, HDDC3, HDGF, HDGFL2, HDHD2, HDHD3, HDIP1, HDLBP, HEATR1, HEATR3, HEATR5A,
HEATR5B, HEATR6, HEBP2, HECTD1, HECTD3, HECTD4, HELB, HELLS, HELQ, HELZ, HELZ2, HEMK1, HERC1, HERC2, HERC2P2, HERC2P3, HERC3, HERC4, HERPUD1, HERPUD2, HES1, HES3, HES4, HES6, HEXA,
HEXA-AS1, HEXD, HEXIM1, HEXIM2, HEY1, HEY2, HGC6.3, HGD, HGH1, HGS, HGSNAT, HHEX, HIBADH, HIBCH, HIC2, HID1, HIF1A, HIF1AN, HIGD1A, HIGD2A, HIGD2B, HIKESHI, HILPDA, HINFP, HINT1,
HINT3, HIP1, HIPK1, HIPK2, HIPK3, HIRA, HIRIP3, HIVEP1, HIVEP2, HJURP, HK2, HLA-E, HLF, HM13, HMBOX1, HMBS, HMCES, HMG20A, HMGA1, HMGA2, HMGB1, HMGB2, HMGB3, HMGCL, HMGCR,
HMGCS1, HMGN1, HMGN2, HMGN4, HMGXB3, HMMR, HMOX1, HMOX2, HMX2, HNF1A, HNF1B, HNF4A, HNMT, HNRNPA0, HNRNPA1, HNRNPA1L2, HNRNPA1P10, HNRNPA2B1, HNRNPA3, HNRNPAB, HNRNPC, HNRNPD, HNRNPDL, HNRNPF, HNRNPH1,
HNRNPH2, HNRNPH3, HNRNPK, HNRNPL, HNRNPLL, HNRNPM, HNRNPR, HNRNPU, HNRNPUL1, HNRNPUL2, HNRNPUL2-BSCL2, HOMER1, HOMEZ, HOOK1, HOOK2, HOOK3, HOXA4, HP, HP1BP3, HPCA, HPCAL1, HPD, HPF1, HPN, HPR,
HPRT1, HPS1, HPS3, HPS4, HPS5, HPS6, HRAS, HRC, HRH3, HROB, HS1BP3, HS2ST1, HS3ST3B1, HS3ST5, HS6ST1, HSBP1, HSBP1L1, HSCB, HSD11B1L, HSD11B2, HSD17B11, HSD17B12, HSD17B2, HSD17B4, HSD17B7,
HSD17B7P2, HSD3B7, HSDL1, HSDL2, HSF1, HSF2, HSF2BP, HSF4, HSP90AA1, HSP90AB1, HSP90B1, HSPA12A, HSPA13, HSPA14, HSPA1L, HSPA4, HSPA4L, HSPA5, HSPA8, HSPA9, HSPB1, HSPB6, HSPB9, HSPBAP1, HSPBP1,
HSPD1, HSPE1, HSPE1-MOB4, HSPH1, HTR5A, HTRA2, HTT, HTT-AS, HUS1, HYAL2, HYAL3, HYCC1, HYCC2, HYKK, HYOU1, HYPK, IARS1, IARS2, IBA57, IBTK, ICA1L, ICAM1, ICE1, ICE2, ICMT,
ICOSLG, ID1, ID2, ID2B, ID3, IDE, IDH1, IDH2, IDH3A, IDH3B, IDH3G, IDI1, IDNK, IDUA, IER2, IER3, IER3IP1, IER5, IER5L, IFFO1, IFFO2, IFI27L1, IFI30, IFI6, IFIH1,
IFITM1, IFITM2, IFITM3, IFNAR1, IFNAR2, IFNGR1, IFNL2, IFRD2, IFT122, IFT140, IFT172, IFT20, IFT22, IFT25, IFT38, IFT46, IFT52, IFT54, IFT56, IFT57, IFT70A, IFT70B, IFT74, IFT80, IFT81,
IFT88, IGBP1, IGDCC3, IGF1R, IGF2-AS, IGF2BP1, IGF2BP2, IGF2BP3, IGF2R, IGFBP1, IGFLR1, IGHMBP2, IGSF8, IK, IKBIP, IKBKB, IKBKG, IKZF3, IKZF5, IL10RB, IL11RA, IL17RB, IL17RC, IL17RD, IL1RAP,
IL32, IL4I1, IL4R, IL6R, IL6ST, IL7, ILF2, ILF3, ILK, ILKAP, ILRUN, IMMP1L, IMMP2L, IMMT, IMP3, IMP4, IMPA1, IMPA2, IMPDH2, INAFM1, INCA1, INCENP, INF2, ING1, ING2,
ING3, ING4, ING5, INHA, INHBE, INIP, INKA1, INKA2, INO80, INO80B, INO80B-WBP1, INO80C, INO80D, INO80E, INPP1, INPP4A, INPP5A, INPP5B, INPP5D, INPP5E, INPP5F, INPP5K, INPPL1, INSIG2, INSM2,
INSR, INTS1, INTS10, INTS11, INTS12, INTS13, INTS14, INTS15, INTS2, INTS4, INTS4P1, INTS4P2, INTS5, INTS6, INTS7, INTS8, INTS9, INTU, INVS, IP6K1, IP6K2, IPMK, IPO11, IPO13, IPO4,
IPO7, IPO9, IPPK, IQCB1, IQCC, IQCE, IQCH, IQCK, IQGAP1, IQGAP2, IQGAP3, IQSEC3, IQUB, IRAG1-AS1, IRAK1, IRAK1BP1, IRAK2, IRAK4, IREB2, IRF1, IRF2, IRF2BP1, IRF2BPL, IRF3, IRF9,
IRGQ, ISCA1, ISCA2, ISCU, ISG15, ISG20, ISG20L2, ISL2, ISM2, ISOC1, ISOC2, IST1, ISY1, ISY1-RAB43, ITCH, ITFG1, ITFG2, ITGA1, ITGA2, ITGA6, ITGAV, ITGB1, ITGB1BP1, ITGB3BP, ITGB5,
ITIH3, ITM2B, ITM2C, ITPA, ITPK1, ITPKA, ITPKC, ITPR1, ITPR2, ITPRID2, ITPRIPL2, ITSN1, ITSN2, IVD, IVNS1ABP, IWS1, IZUMO4, JADE1, JADE2, JAG1, JAGN1, JAK1, JAK2, JARID2, JDP2,
JKAMP, JMJD1C, JMJD4, JMJD6, JMJD7, JMJD7-PLA2G4B, JMY, JOSD1, JPH3, JPT1, JPT2, JPX, JRK, JRKL, JTB, JUN, JUNB, JUND, JUP, KAAG1, KANK2, KANSL1L, KANSL2, KANSL3, KARS1,
KAT2A, KAT2B, KAT5, KAT6A, KAT7, KAT8, KATNA1, KATNAL1, KATNB1, KATNBL1, KATNIP, KAZALD1, KBTBD2, KBTBD3, KBTBD4, KBTBD6, KBTBD7, KBTBD8, KCMF1, KCNAB2, KCNB1, KCNC1, KCNC3, KCNG3, KCNH4,
KCNH6, KCNK12, KCNMB4, KCNQ1OT1, KCNS2, KCTD10, KCTD11, KCTD13, KCTD15, KCTD16, KCTD17, KCTD18, KCTD2, KCTD20, KCTD21, KCTD3, KCTD5, KCTD6, KCTD7, KCTD9, KDELR1, KDELR2, KDF1, KDM1A, KDM1B,
KDM2A, KDM2B, KDM3A, KDM3B, KDM4A, KDM4B, KDM4C, KDM4D, KDM5A, KDM5B, KDM5C, KDM6A, KDM6B, KDM7A, KDSR, KEAP1, KGD4, KHDC4, KHDRBS1, KHDRBS3, KHK, KHNYN, KIAA0232, KIAA0319, KIAA0319L,
KIAA0513, KIAA0586, KIAA0753, KIAA0825, KIAA1143, KIAA1191, KIAA1328, KIAA1586, KIAA1958, KIAA2013, KICS2, KIDINS220, KIF11, KIF13B, KIF14, KIF15, KIF16B, KIF17, KIF18A, KIF18B, KIF1B, KIF1C, KIF20A, KIF20B, KIF21A,
KIF22, KIF23, KIF24, KIF27, KIF2A, KIF2C, KIF3A, KIF3B, KIF4A, KIF4B, KIF5B, KIF6, KIF9, KIFAP3, KIFBP, KIFC2, KIFC3, KIN, KISS1R, KIZ, KLB, KLC1, KLC2, KLC4, KLF10,
KLF13, KLF15, KLF16, KLF2, KLF3, KLF5, KLF6, KLF7, KLF9, KLHDC10, KLHDC2, KLHDC3, KLHDC4, KLHDC8B, KLHDC9, KLHL10, KLHL11, KLHL12, KLHL15, KLHL17, KLHL18, KLHL2, KLHL20, KLHL21, KLHL22,
KLHL23, KLHL24, KLHL25, KLHL27, KLHL28, KLHL36, KLHL7, KLHL8, KLHL9, KLLN, KMT2A, KMT2C, KMT2D, KMT2E, KMT5A, KMT5B, KMT5C, KNL1, KNOP1, KNSTRN, KNTC1, KPNA1, KPNA2, KPNA3, KPNA4,
KPNA5, KPNB1, KRABD3, KRABD5, KRAS, KRCC1, KRI1, KRIT1, KRT10-AS1, KRT18, KRT8, KRTAP10-4, KRTCAP2, KTI12, KXD1, KYAT1, KYAT3, KYNU, L1CAM, L2HGDH, L3HYPDH, L3MBTL1, L3MBTL2, L3MBTL4, LACTB,
LACTB2, LAD1, LAMA5, LAMB2, LAMC1, LAMP1, LAMP2, LAMTOR1, LAMTOR2, LAMTOR3, LAMTOR4, LAMTOR5, LANCL1, LANCL2, LAP3, LAPTM4A, LAPTM4B, LARGE1, LARGE2, LARP1B, LARP4, LARP7, LARS1, LARS2, LAS1L,
LASP1, LATS1, LATS2, LBR, LBX2, LCA5, LCA5L, LCAT, LCLAT1, LCMT1, LCMT2, LCOR, LCORL, LDAH, LDHA, LDHD, LDLR, LEMD2, LENG1, LENG8, LENG9, LEO1, LEPR, LEPROT, LEPROTL1,
LETM1, LETM2, LETMD1, LGALS1, LGALS3BP, LGALS8-AS1, LGALSL, LGMN, LGR4, LGR5, LHFPL5, LIAS, LIAT1, LIG1, LIG3, LIG4, LIMA1, LIMD1, LIME1, LIMK1, LIMK2, LIMS1, LIMS3, LIMS3-LOC440895, LIMS4,
LIN37, LIN52, LIN54, LIN7B, LIN7C, LIN9, LINC00115, LINC00235, LINC00240, LINC00261, LINC00273, LINC00324, LINC00339, LINC00467, LINC00475, LINC00485, LINC00494, LINC00526, LINC00612, LINC01011, LINC01465, LINC01547, LINC02249, LINC02897, LINS1,
LIPA, LIPC, LIPT1, LIPT2, LITAF, LIX1L, LLGL2, LLPH, LMAN1, LMAN2, LMAN2L, LMBR1, LMBR1L, LMBRD2, LMF1, LMF2, LMLN, LMNA, LMNB1, LMNB2, LMNTD2, LMO4, LMTK1, LMTK2, LNP1,
LNPEP, LNPK, LNX2, LOC100093631, LOC100128164, LOC100128398, LOC100128531, LOC100129046, LOC100129361, LOC100129518, LOC100129917, LOC100130451, LOC100130691, LOC100130950, LOC100130987, LOC100131564, LOC100131655, LOC100131691, LOC100132062, LOC100132352, LOC100132356, LOC100133091, LOC100133315, LOC100133331, LOC100133920,
LOC100134368, LOC100134868, LOC100190986, LOC100268168, LOC100272217, LOC100287015, LOC100287042, LOC100287944, LOC100288069, LOC100288181, LOC100288637, LOC100288778, LOC100288842, LOC100288846, LOC100288911, LOC100289230, LOC100289361, LOC100289495, LOC100289511, LOC100289561, LOC100289656, LOC100294362, LOC100379224, LOC100505549, LOC100505666,
LOC100505715, LOC100506023, LOC100506083, LOC100506207, LOC100506368, LOC100506469, LOC100506713, LOC100506746, LOC100506804, LOC100506844, LOC100506990, LOC100507053, LOC100507194, LOC100507217, LOC100507250, LOC100507373, LOC100507462, LOC100507501, LOC100507557, LOC100507564, LOC100507634, LOC100630918, LOC100630923, LOC113230, LOC143666,
LOC145783, LOC148413, LOC148709, LOC150776, LOC153684, LOC154761, LOC220729, LOC256880, LOC257396, LOC283335, LOC283922, LOC285074, LOC286059, LOC286190, LOC339803, LOC339807, LOC339874, LOC344967, LOC374443, LOC388242, LOC389247, LOC389765, LOC389906, LOC391322, LOC399815,
LOC400548, LOC400927, LOC401052, LOC439994, LOC440028, LOC440434, LOC440600, LOC440700, LOC441242, LOC541473, LOC554206, LOC606724, LOC613037, LOC613038, LOC642236, LOC642361, LOC642846, LOC642852, LOC643339, LOC643770, LOC644172, LOC644656, LOC644961, LOC645166, LOC645513,
LOC646626, LOC646762, LOC646903, LOC648987, LOC652276, LOC654342, LOC728323, LOC728392, LOC728554, LOC728613, LOC728730, LOC728743, LOC728752, LOC729970, LOC730101, LOC81691, LOC93622, LOH12CR2, LONP1, LONP2, LONRF1, LONRF3, LPCAT3, LPCAT4, LPIN1,
LPIN2, LPIN3, LPP, LPP-AS2, LPXN, LRBA, LRCH1, LRCH3, LRCH4, LRG1, LRGUK, LRIF1, LRIG1, LRIG2, LRP1, LRP10, LRP11, LRP12, LRP3, LRP4, LRP6, LRP8, LRPAP1, LRPPRC, LRR1,
LRRC1, LRRC14, LRRC23, LRRC24, LRRC27, LRRC28, LRRC37A3, LRRC40, LRRC41, LRRC42, LRRC45, LRRC46, LRRC47, LRRC49, LRRC56, LRRC57, LRRC58, LRRC59, LRRC61, LRRC73, LRRC75B, LRRC8A, LRRC8B, LRRC8D, LRRC8E,
LRRFIP2, LRRIQ3, LRSAM1, LRTOMT, LRWD1, LSG1, LSM1, LSM10, LSM11, LSM12, LSM14A, LSM14B, LSM3, LSM4, LSM5, LSM7, LSR, LSS, LTA4H, LTAP1, LTBP2, LTBP3, LTBR, LTN1, LTO1,
LTV1, LUC7L, LUC7L2, LUC7L3, LURAP1L, LUZP1, LUZP6, LY6S-AS1, LYAR, LYNX1, LYPLA1, LYPLA2, LYRM1, LYRM2, LYRM4, LYRM7, LYSET, LYSMD1, LYSMD3, LYSMD4, LYST, LYZ, LZIC, LZTFL1, LZTR1,
LZTS2, LZTS3, M6PR, MACF1, MACO1, MACROD1, MACROH2A1, MAD1L1, MAD2L1, MAD2L1BP, MADD, MAEA, MAF, MAF1, MAFA, MAFB, MAFF, MAFG, MAFG-AS1, MAFK, MAGEB10, MAGED4, MAGED4B, MAGEF1, MAGI1,
MAGI2, MAGI2-AS3, MAGI3, MAGOH, MAGOHB, MAGT1, MAIP1, MAK, MAK16, MALAT1, MALSU1, MALT1, MAML1, MAN1A1, MAN1A2, MAN1B1, MAN2A1, MAN2B1, MAN2B2, MAN2C1, MANBA, MANBAL, MANF, MAOA, MAP1B,
MAP1LC3B, MAP1S, MAP2K1, MAP2K2, MAP2K3, MAP2K4, MAP2K5, MAP2K7, MAP3K1, MAP3K11, MAP3K12, MAP3K13, MAP3K14, MAP3K20, MAP3K3, MAP3K4, MAP3K6, MAP3K7, MAP3K8, MAP3K9, MAP4, MAP4K1, MAP4K2, MAP4K3, MAP4K4,
MAP4K5, MAP7D1, MAPDA, MAPK1, MAPK11, MAPK14, MAPK1IP1L, MAPK6, MAPK7, MAPK8IP1, MAPK8IP2, MAPK8IP3, MAPKAP1, MAPKAPK3, MAPKAPK5, MAPKAPK5-AS1, MAPRE1, MAPRE2, MAPRE3, MARCHF3, MARCHF4, MARCHF5, MARCHF6, MARCHF7, MARCHF8,
MARCHF9, MARCKS, MARCKSL1, MARF1, MARK2, MARK3, MARS1, MARS2, MARVELD2, MAST2, MASTL, MAT1A, MAT2A, MATCAP1, MATCAP2, MATR3, MAU2, MAVS, MAX, MAZ, MBD1, MBD2, MBD3, MBD4, MBD5,
MBD6, MBIP, MBLAC1, MBLAC2, MBNL1, MBNL2, MBOAT7, MBP, MBTD1, MBTPS1, MBTPS2, MC1R, MCAM, MCAT, MCCC1, MCCC2, MCEE, MCF2L, MCF2L-AS1, MCFD2, MCL1, MCM10, MCM2, MCM3, MCM3AP,
MCM3AP-AS1, MCM4, MCM5, MCM7, MCM8, MCMBP, MCOLN1, MCPH1, MCRIP1, MCRIP2, MCRS1, MCTS2, MCUR1, MDC1, MDH1, MDH1B, MDH2, MDK, MDM2, MDM4, MDN1, MDP1, ME2, MEA1, MEAF6,
MEAK7, MECR, MED1, MED10, MED11, MED13, MED13L, MED14, MED15, MED17, MED18, MED19, MED20, MED21, MED22, MED23, MED25, MED26, MED27, MED28, MED29, MED30, MED31, MED6, MED7,
MED8, MED9, MEF2A, MEF2D, MEGF8, MEGF9, MEIG1, MEIS1, MEIS2, MELK, MEMO1, MEN1, MEPCE, MERTK, MESD, METAP1, METAP1D, METAP2, METTL1, METTL13, METTL14, METTL15, METTL16, METTL17, METTL18,
METTL21A, METTL23, METTL25, METTL25B, METTL26, METTL27, METTL2A, METTL2B, METTL3, METTL4, METTL5, METTL6, METTL8, METTL9, MEX3A, MEX3B, MEX3C, MEX3D, MFAP1, MFAP3, MFN1, MFN2, MFSD1, MFSD11, MFSD12,
MFSD8, MGA, MGAT1, MGAT2, MGAT4A, MGAT4B, MGC12916, MGC72080, MGME1, MGRN1, MGST1, MGST2, MGST3, MIA2, MIA3, MIB2, MICAL2, MICALL1, MICALL2, MICOS10, MICOS10-NBL1, MICOS13, MICU1, MICU2, MICU3,
MID1IP1, MIDEAS, MIDN, MIEF1, MIEF2, MIEN1, MIER1, MIF, MIF4GD, MIGA1, MIGA2, MIIP, MIMS1, MIMS2, MIMT1, MINDY1, MINDY2, MINDY3, MINK1, MINPP1, MIOS, MIPEP, MIPOL1, MIR1181, MIR1184-1,
MIR1184-2, MIR1184-3, MIR1204, MIR1224, MIR1227, MIR1244-1, MIR1253, MIR1257, MIR1281, MIR1282, MIR1292, MIR130B, MIR132, MIR1324, MIR141, MIR152, MIR153-1, MIR1538, MIR1539, MIR17, MIR17HG, MIR18A, MIR1908, MIR191, MIR1914,
MIR1915, MIR1915HG, MIR193A, MIR193B, MIR1973, MIR19A, MIR200C, MIR20A, MIR21, MIR210, MIR210HG, MIR2110, MIR212, MIR22, MIR2276, MIR2277, MIR22HG, MIR26B, MIR2861, MIR301B, MIR3143, MIR3153, MIR3175, MIR3176, MIR3178,
MIR3179-1, MIR3179-2, MIR3179-3, MIR3180-1, MIR3180-2, MIR3180-3, MIR3180-4, MIR3180-5, MIR3188, MIR3189, MIR3190, MIR3191, MIR3193, MIR3199-1, MIR3199-2, MIR320A, MIR345, MIR3610, MIR3613, MIR3615, MIR3648-1, MIR3649, MIR3650, MIR3651, MIR3652,
MIR3655, MIR3656, MIR3661, MIR3675, MIR3678, MIR3684, MIR3687-1, MIR375, MIR378D2, MIR3912, MIR3913-1, MIR3913-2, MIR3917, MIR3928, MIR3939, MIR3944, MIR3960, MIR425, MIR4258, MIR4309, MIR4426, MIR4429, MIR4434, MIR4442, MIR4449,
MIR4453, MIR4453HG, MIR4461, MIR4466, MIR4469, MIR4470, MIR4479, MIR4485, MIR4492, MIR449C, MIR4505, MIR4515, MIR4516, MIR4519, MIR4521, MIR4522, MIR4523, MIR4530, MIR4638, MIR4651, MIR4664, MIR4665, MIR4678, MIR4687, MIR4690,
MIR4707, MIR4716, MIR4727, MIR4729, MIR4734, MIR4738, MIR4741, MIR4754, MIR4757, MIR4761, MIR4781, MIR4784, MIR4785, MIR4795, MIR484, MIR554, MIR572, MIR574, MIR611, MIR629, MIR632, MIR636, MIR638, MIR639, MIR647,
MIR658, MIR659, MIR661, MIR663A, MIR663B, MIR7-3, MIR7-3HG, MIR718, MIR760, MIR762, MIR92B, MIR933, MIR937, MIRLET7I, MIS12, MIS18A, MIS18BP1, MISO1, MITD1, MIX23, MKI67, MKKS, MKLN1, MKNK1, MKRN1,
MKRN2, MKS1, MLEC, MLF2, MLH1, MLKL, MLLT1, MLLT10, MLLT11, MLLT3, MLLT6, MLST8, MLX, MLXIP, MLXIPL, MLYCD, MMAA, MMAB, MMACHC, MMADHC, MMD, MMP11, MMP15, MMP24, MMS19,
MMS22L, MMUT, MNAT1, MND1, MNMIP1, MNS1, MNT, MNX1, MOAP1, MOB1A, MOB1B, MOB2, MOB3A, MOB4, MOCOS, MOCS2, MOCS3, MOGAT1, MOGAT3, MOGS, MOK, MON1A, MON1B, MON2, MORC2,
MORC3, MORF4L1, MORF4L2, MORN1, MORN2, MORN4, MOSMO, MOSPD1, MOSPD2, MOSPD3, MOV10, MPC1, MPC2, MPDU1, MPG, MPHOSPH10, MPHOSPH6, MPHOSPH8, MPI, MPLKIP, MPND, MPP1, MPPE1, MPRIP, MPST,
MPV17, MPV17L, MPV17L2, MPZL1, MPZL2, MRE11, MREG, MRFAP1L1, MRGBP, MRGPRX3, MRI1, MRM1, MRM2, MRM3, MRNIP, MROH1, MROH8, MRPL1, MRPL10, MRPL11, MRPL12, MRPL13, MRPL14, MRPL15, MRPL17,
MRPL18, MRPL19, MRPL2, MRPL20, MRPL21, MRPL22, MRPL23-AS1, MRPL24, MRPL27, MRPL28, MRPL3, MRPL30, MRPL32, MRPL33, MRPL35, MRPL36, MRPL37, MRPL38, MRPL39, MRPL4, MRPL40, MRPL41, MRPL42, MRPL43, MRPL44
